Organism: Homo sapiens
Source: miEAA, miRTarBase mature

microRNAs (29):
hsa-miR-1279, hsa-miR-140-5p, hsa-miR-182-5p, hsa-miR-26a-5p, hsa-miR-26b-5p, hsa-miR-329-3p, hsa-miR-362-3p, hsa-miR-3941, hsa-miR-4264, hsa-miR-433-3p, hsa-miR-4480, hsa-miR-4662a-5p, hsa-miR-4768-5p, hsa-miR-4789-3p, hsa-miR-483-3p, hsa-miR-5007-3p, hsa-miR-599, hsa-miR-603, hsa-miR-622, hsa-miR-6817-3p, hsa-miR-6833-3p, hsa-miR-6845-3p, hsa-miR-6873-3p, hsa-miR-6881-3p, hsa-miR-6895-3p,
hsa-miR-7110-3p, hsa-miR-8485, hsa-miR-877-3p, hsa-miR-942-5p

microRNA set: FGF9
